dCMP kinase activity
Dictyostelium discoideum, Gene Ontology annotations

Catalysis of the reaction: ATP + dCMP = ADP + dCDP.

Identifier: GO:0036431
Synonyms: ATP:dCMP phosphotransferase activity
Parent terms: is a deoxynucleoside phosphate kinase activity, ATP as phosphate donor
Aspect: molecular function
Evidence codes: EXP inferred from experiment; IEA electronic annotation

Genes annotated directly (1):
- pyrK (UMP-CMP kinase): enables, EXP PMID:2156849; IEA
